Organism: Homo sapiens
Source: ChEA3 tissue library, skin
Content: genes co-expressed with the factor in samples of this tissue

Co-expressed genes (300):
NHS FAM76B ZNF224 P2RY14 ANGPTL5 PCMTD1 PCDHB15 GGTA1P RNF149 AFF1 N4BP2L1 BCL11B NEBL HIPK1 MAP3K1 PDCD4 CCDC152 SELENOP KMT2E FBXW7 KL ARAP2 NFIA SMARCA2 MAF
PCDHB4 RTN1 LY75 AIMP1P2 HYCC2 SIAH1 ETV3 CD1E CLDN8 CSF2RB ITM2B NCOA2 HOOK3 RORA RP3-355L5.3 BLMH ITM2A NPY1R YPEL2 CD1A TMEM65 ID4 PLEKHA1 SLC28A3 PTGFR
CPE RETREG1 PPM1L OTUD7A FAM135A RP11-178L8.1 AXIN2 CDC42SE2 TSPAN8 ATAD2B AFTPH CLCN3 MARCHF1 SH3BP2 ENDOU LVRN GAN EPS15 ZNF273 C9orf152 GATM PTGDR CPEB2 NFIB HNRNPA1P45
PHYHIPL RERGL PPP4R3A TPRG1 CPEB3 SLC15A1 MBNL2 AF146191.1 SASH1 LRRC1 RAB14 CD9 YTHDC1 CLEC5A CCL15-CCL14 RMND5A DSG1 OTUD1 L3MBTL4 SLC22A3 CH507-9B2.9 HAL MRFAP1L1 PPP1R2 TMEM64
GAS1 ATP8B4 NAB1 MKRN1 AADACL2 CHPT1 IL33 EGLN1 MAP4K5 ZNRF2 MPP7 GLCCI1 TAF1 CLPX DOCK9 UBE2Q2P12 TRA2A PCF11 IL22RA2 SVIL LRIG2 BTF3L4P4 USP6 TANC1 VPS36
RARRES2P4 CLEC2A GCH1 SUCNR1 ARL5A NPTN SMIM14 ARHGAP12 HECA CYP4X1 CX3CR1 CA13 PPM1B TIAM1 SPRY1 RABGAP1L MAMDC2 TET3 RAI2 CLIP1 BTC SLITRK2 CLINT1 RP11-569G9.7 MBTD1
RAB6A TCF4 CELF2 P2RY1 PTPRO TNFRSF19 HIPK3 RAB1A ZC3H11A ZFAND6 BRWD3 CNTNAP3B ARID1B POLR2M MAFB FLI1 PROS1 DYNC1LI2 SLC22A5 SCN7A MAP3K2 REEP1 ADTRP TNFRSF13C HOMER2
CCL14 ANKRD46 FEM1B MTND5P26 GIPC2 ZC2HC1A PPP3CB FAM13C YTHDC2 MYB EBF1 ATP1B1 CARD8 PANK1 BCL11A H3-3A KLF8 ITPRID2 MS4A6A PLEKHF2 ARHGEF35 TSPAN13 NPNT CDC37L1 TMPRSS11GP
DLG2 TMEM100 ZBTB18 ZBTB43 GCA NAP1L2 KIF13A PRKAA1 PREPL ARGLU1 TMEM168 GRHL2 MYLK4 CEACAMP11 NMNAT3 TMEM106B SHTN1 ZMAT1 TFAP2C ALG13 PRRC1 XRN1 RCC2P7 ZC3H6 GJA1
XK PHF10 TGFBR3 UVSSA KDM2B SH3D19 PLA2G4D TTC32 UNC5CL GLTP PLEKHG1 LRATD1 ZFP14 ATF7IP BICRAL REST H3-3B SMAD5 FBXO9 NUDT4 MTHFD2L ABLIM1 SMARCAD1 MDFIC ZNF548
RP11-35D5.4 UBE4B MOB1B AC025335.1 ARL4A KLF11 RP11-504P24.3 RP11-403E24.1 MYLIP TTC39B RELCH ZNF431 OR7E28P SLC71A3P SNIP1 DPP8 C11orf71 MAT2B ZBTB6 ARPIN SPOPL ANKRD62P1 OGA RP4-687K1.2 RAB11A
SRRM1 GLDN SOX6 HEY2 KLRF2 KIF21A TAPT1 GRIP1 MTATP6P26 CLEC9A CMPK1 CILK1 SLC44A1 LSM14A MED13 CXCR4 PCDHB10 MEAF6 CTD-2290C23.1 SPAG16 STK24 SLC19A2 LILRB5 CD200R1 CYRIA

Transcription factor: ESR1 (estrogen receptor 1)
